# choroideremia

Organism: Homo sapiens
Source: GenCC gene-disease validity submissions

Genes (1):
- CHM (CHM Rab escort protein): definitive (x-linked, ClinGen) PMID:1598901 PMID:2215697; definitive (x-linked, Illumina) PMID:1302003 PMID:1598901; strong (x-linked, Labcorp Genetics (formerly Invitae)) PMID:1302003 PMID:9067750; supportive (x-linked, Orphanet); 2 more

Identifier: MONDO:0010557
